Pseudechis australis: curated Gene Ontology annotations
Source: UniProt-GOA
Evidence codes: EXP inferred from experiment; ISS sequence or structural similarity

metalloendopeptidase inhibitor activity (molecular function, GO:0008191)
- Q3HXY1 (Venom nerve growth factor 3): enables, ISS
- Q3HXY3 (Venom nerve growth factor 1): enables, ISS
- Q3HXY2 (Venom nerve growth factor 2): enables, ISS

venom-mediated disruption of cell wall in another organism (biological process, GO:0044278)
- B5L5N1 (Auswaprin-b): involved in, ISS
- B5G6G9 (Auswaprin-a): involved in, ISS

extracellular region (cellular component, GO:0005576)
- Q4JHE1 (L-amino-acid oxidase): located in, EXP PMID:1796476
- P25497 (Short neurotoxin 1): located in, EXP PMID:4091794
- B5L5N1: located in, ISS
- Q3HXY1: located in, ISS
- B5G6G9: located in, ISS
- P04056 (Basic phospholipase A2 PA-11): located in, EXP PMID:3887651
- Q3HXY3: located in, ISS
- Q3HXY2: located in, ISS
- P14612 (Long neurotoxin homolog Pa ID): located in, EXP PMID:2777741

mitochondrial inner membrane (cellular component, GO:0005743)
- MT-CYB (Cytochrome b): located in, ISS
